Organism: Homo sapiens
Source: Probes & Drugs

Targets (5):
- AMPC: biochemical pActivity 5.35
- FFP: biochemical pActivity 4.05
- GAA (alpha glucosidase): biochemical pActivity 5.0
- GFER (growth factor, augmenter of liver regeneration): biochemical pActivity 5.88
- HSD17B10 (hydroxysteroid 17-beta dehydrogenase 10): biochemical pActivity 6.6

Compound: PD226715
